# plasma membrane selenite transport

Organism: Bos taurus
Source: Gene Ontology annotations
Aspect: biological process
Evidence codes: IEA electronic annotation

The directed movement of inorganic selenite (HSeO3-1 at physiological pH) across a plasma membrane.

Genes annotated directly (1):
- SLC39A8 (solute carrier family 39 member 8): involved in, IEA

Identifier: GO:0097080
Synonyms: plasma membrane hydrogenselenite transport
Parent terms: is a transmembrane transport
